# CEMVR

Organism: Caenorhabditis elegans
Source: WormBase anatomy annotations

Male specific cephalic neurons (programmed cell death in hermaphrodite embryo) open to outside, possible function in male chemotaxis toward hermaphrodite.

Genes expressed here (34):
- atp-2 (ATP synthase subunit beta, mitochondrial): WBPaper00024944
- ccpp-1 (Cytosolic carboxypeptidase 1): WBPaper00040278
- ceh-30 (Homeobox protein ceh-30): WBPaper00031298; WBPaper00031299; WBPaper00035931
- cho-1 (High-affinity choline transporter 1): WBPaper00049020
- cil-7 (CILiary localization): WBPaper00046900
- cwp-5 (Coexpressed With Polycystins): WBPaper00036024
- daf-19 (RFX-like transcription factor daf-19): WBPaper00037652
- daf-37 (G-protein coupled receptor daf-37): WBPaper00041157
- enpp-1 (Ectonucleotide pyrophosphatase/phosphodiesterase C27A7.1;NUC domain-containing protein): WBPaper00062669
- F49C5.12 (uncharacterized protein): WBPaper00055648
- flp-19 (WANQVRF-amide): WBPaper00024197
- gpa-15 (Guanine nucleotide-binding protein alpha-15 subunit): uncertain, WBPaper00003465
- ida-1 (Receptor-type tyrosine-protein phosphatase-like ida-1): WBPaper00004433
- klp-6 (Kinesin-like protein): WBPaper00025021
- lov-1 (Location of vulva defective 1): WBPaper00003680; WBPaper00005642; WBPaper00024944
- mcm-3 (DNA replication licensing factor MCM3): WBPaper00062669
- nphp-1 (Nephrocystin-1-like protein): WBPaper00025076 | uncertain, WBPaper00025119
- nphp-2 (ANK_REP_REGION domain-containing protein): WBPaper00040842
- nphp-4 (uncharacterized protein): WBPaper00025076 | uncertain, WBPaper00025119
- osm-3 (Osmotic avoidance abnormal protein 3): WBPaper00040278
- osm-6 (Intraflagellar transport protein 52 C-terminal domain-containing protein): WBPaper00002980
- osm-9 (Ion transport domain-containing protein): WBPaper00031243
- pkd-2 (Polycystin-2): WBPaper00003680; WBPaper00004854; WBPaper00005642; 5 more
- sid-2 (Systemic RNA interference defective protein 2): WBPaper00062669
- srg-5 (Serpentine receptor class gamma-5): WBPaper00053510
- srr-7 (Gustatory receptor): WBPaper00065100
- srw-97 (G-protein coupled receptors family 1 profile domain-containing protein): WBPaper00065100
- stam-1 (Signal transducing adapter molecule 1): WBPaper00030801
- tba-6 (Tubulin alpha chain): WBPaper00036195
- tbb-4 (Tubulin beta-4 chain): WBPaper00036195
- trf-1 (TNF Receptor Associated Factor (TRAF) homolog): WBPaper00055648; WBPaper00065100
- ttll-11 (Tubulin polyglutamylase ttll-11): WBPaper00053343
- unc-17 (Vesicular acetylcholine transporter unc-17): WBPaper00049020; WBPaper00055982
- unc-86 (Transcription factor unc-86): WBPaper00049020

Identifier: WBbt:0004939
Parent terms: is a independent continuant; is a CEM; is a embryonic cell
